# positive regulation of chemotaxis (GO:0050921)

Organism: Mus musculus
Source: miEAA, GO Annotations indirect mature

microRNAs (37):
mmu-miR-324-3p, mmu-miR-136-5p, mmu-miR-743a-3p, mmu-miR-210-3p, mmu-miR-329-3p, mmu-miR-340-5p, mmu-miR-29a-3p, mmu-miR-1983, mmu-miR-30e-5p, mmu-let-7e-5p, mmu-miR-1a-3p, mmu-miR-654-3p, mmu-let-7b-5p, mmu-miR-412-3p, mmu-miR-297a-5p, mmu-miR-27b-3p, mmu-miR-541-5p, mmu-miR-129-5p, mmu-miR-150-5p, mmu-miR-743b-3p, mmu-miR-181b-5p, mmu-miR-34a-5p, mmu-miR-17-5p, mmu-miR-130b-3p, mmu-miR-31-5p,
mmu-miR-140-5p, mmu-miR-15a-5p, mmu-miR-140-3p, mmu-miR-124-3p, mmu-miR-29b-2-5p, mmu-miR-149-5p, mmu-miR-206-3p, mmu-miR-34b-5p, mmu-miR-466q, mmu-miR-362-3p, mmu-miR-9-5p, mmu-miR-29b-1-5p
